Gene list: Enteroendocrine Cell Small Intestine Human
Species: Homo sapiens
Database: Enrichr library CellMarker 2024
Set type: marker genes of a cell type
Resource: http://bio-bigdata.hrbmu.edu.cn/CellMarker/

Genes (43):
ACSM1, AKR1D1, AOX1, APCDD1, ARMH4, ARSI, ASB8, BEND4, C1QTNF3, CPA1, CPZ, DPT, ELANE, FAM162B, FBXL7, GFRA2, HOXC11, ISLR, LOX, MADCAM1, MEI4, METTL1, MSC, NANOS1, NTF3,
PCDH8, PLSCR5, POMGNT2, PPP1R18, PRDM14, RASA1, RHBDD1, RTL5, SACS, SHISA3, SLC36A4, TOE1, TRIM62, TRIQK, TRPC3, TTLL3, ZBBX, ZNF608
